Organism: Homo sapiens
Source: Harmonizome dataset GeneSigDB Published Gene Signatures
Set type: PubMedID
Association: gene-PubMedID associations by PubMedID of publication reporting gene signature
Measurement: association by data aggregation

Genes (879):
TNFRSF10C STBD1 AFM ABCB11 RBP4 TNFSF11 OTC A1CF LRG1 CPM RAG1 SLC17A2 VEGFD NPPB ENPP5 ZBTB16 KLKB1 KANK1 IL32 SEPTIN4 ADH1C RASSF2 CPB2 SLPI DCAF10
APCDD1 PPP1R14A PAG1 IGSF23 TACSTD2 WDR72 RBM47 SULT1A4 PAQR9 FZD5 ITIH4 CCN5 NGFR COL26A1 GBA3 ZNF219 ENO3 NAT8 MERTK HAL SLC44A3 JAM2 IL33R CCL13 ABLIM2
MEX3A MTTP ARHGEF16 AGXT2 HSD17B6 CHST9 DIPK1B PON1 ALDOB PCK1 NCF2 LGSN STMN2 ALDH1L1 DPYS NEBL GOLGA2P3Y FGG KIF12 PROSER2 NTF3 B3GNT5 MMD TMC6 CCL20
DRC11 LTB DUSP26 ITGB2 TCIM ACSM2B KCNJ16 SERPINA11 LONRF2 HPD ACKR3 CA2 GLT1D1 BLNK CMPK2 IGFBP2 ANKRD1 COLEC11 FCGR1BP RGL3 ARSL XIST CUX2 HLA-DRA COL4A6
RGCC CCR8 CMKLR1 CCND2 FOXO1 FGA ALDH8A1 DAPK1 SPARCL1 PDK4 SKAP1 AHSG APOC1 SERPING1 PLGLB2 HLA-DMB SNAP25 GJB1 PDGFD JUP RAB17 PTPN3 HORMAD1 TTTY21 TMEM176A
GPC3 CYP4F11 IL18R1 RSAD2 C1orf226 SIPA1L2 RASEF CRACD GAL3ST1 KRT1 NRAP BCL2L10 INAVA TLCD4 LRMDA KCNQ1 BCAS1 CXCL10 FAM221A LYZ HAVCR2 TM4SF5 CYP4F2 MOB3B PTGDS
CCDC3 PPARGC1A TAC1 HYAL4 ALOX5 GPM6B EPCAM SPI1 CISH C1QA VWA1 FAAH2 RPL24 THSD7A GPX3 LECT2 PZP ANXA8L1 AREG GUCY1A2 CCDC120 NR1I2 DMKN APOH CLU
PROC FAM209B ADH1A SPON1 PSD4 KMO ASAH2B DTX1 DAZ4 CHI3L2 SHISA2 ZNF257 PCSK6 UNC93A DENND2D MBL2 OLFML2A SULT2A1 RPS12 DLK1 VCAM1 ALOX15B MMP7 UGT2B17 A2M
FAM90A1 REPS2 SOSTDC1 CXCL6 TRIM15 SLCO4C1 CITED4 ASGR1 F12 ABCB1 ABCA12 KRTAP15-1 S100A14 PAPLN ENTREP1 WNK3 XPO6 NR0B2 DIO3 SLC6A12 LILRB5 PPP1R1B SULT1C2 PPL ANXA3
VNN2 CHMP4C TRPM8 ERP27 IGSF22 TEX11 FMO3 GUCY1A1 IQGAP2 GCH1 PRODH2 PARD6B PDE9A CPN2 TYRP1 NMNAT3 APOA1 MAP7 PLA1A F13B UGT2A3 CYP3A7 CDX2 MYO7A CFHR2
MS4A4A APOA2 BCHE ABCA6 ACSM1 AQP9 CFHR4 SLC23A1 SLCO1B1 ADH1B FAM169A S100A8 MYCT1 INHBE C5 PDE3B ANGPTL3 EPHA1 F7 PIK3C2G APOB BBOX1 TMEM156 APOC2 CDH16
CYP39A1 CLMN IGSF3 CCR1 SLC13A5 PROZ SLC22A9 TUBB2B FOXA1 PTGS1 SERPINA6 RAB3D PCDHAC2 CXXC4 SULT1E1 BATF FBLN1 DOCK8 PLA2G7 GKAP1 CDKN1C MPZL2 VIT PFKFB1 SALL1
TPD52 DUOX1 FAM241B IL17RB FXYD2 MAT1A SLAIN1 SULT1C4 SRSF12 ACTR3C PCM1 TAS2R1 ERICH5 PPP1R9A MS4A7 TSPAN7 FCGR3B CAPN6 ABCA3 HTRA3 HCAR3 GATA4 STAB1 ADORA3 SLC25A18
PALMD RSPO1 C1orf115 GGT1 IGF2BP3 CILP GLYATL1 JAML PCBP3 RDH12 ITIH3 AGT RAB3C HMGCS2 CA9 HEYL CYP19A1 IGFALS CD163 CD86 MARK1 HOOK1 GOLT1A HKDC1 SAA4
CRP CP PMCHL1 NPM2 TXLNB KLB EFNA1 FRAS1 PHYHIPL F9 CFHR5 CLYBL FBP1 CPVL KHK SEC14L4 APOF GPX2 TMT1B NEDD4L TESC PLS1 CGNL1 ATF7IP2 KNG1
BEND5 MYO5C ANXA2 C6orf141 GCNT3 NFIB ORM2 S100A9 AZGP1 DMTN TRIM55 MST1 UGT1A6 CYBB RBP3 TRIM9 SLC2A8 LHX2 LPL BIRC3 SLC17A3 ABCB4 VAMP8 EEF1A2 WFDC1
TMPRSS6 AIF1L LGALS2 FGF13 HJV EGLN3 C4BPB HSPB3 GALNT15 TTR MAL2 CLRN3 TIMD4 DIO1 ADRA1B RBPMS2 SSUH2 TTN RALGPS1 PTH1R MMP27 RAMP2 FMOD BHMT PLG
MTDH LEP TMED5 CFHR3 C9 ST14 ONECUT1 CFHR1 GLDN BAAT ABCC3 PCSK4 ENPP3 IGF2 ONECUT2 GLDC FOXA2 EPHX2 SLC27A2 SERPINC1 RIPOR2 DAO CXADR AMIGO1 STAP2
ITIH1 SMOC2 DEFB103B AMBP F2 LEAP2 GC TEC ST6GAL1 ENO4 SLC5A9 GAS2 C6 UBD DNAJC12 CBLC PRAP1 PKIB APOD RBP1 ALKAL2 TMEM266 GPRC5B ZBTB46 AQP7
RNF157 BST2 C8B MAOA TMEM139 RARRES1 ELF3 UGT2B15 PLA2G2A TNFSF14 PRRG4 DSC2 CXCL11 LGALS9 C1QB CD53 ARAP2 ABCC11 KLHL23 CFD ADH4 MTUS1 WSCD1 IGFBP1 NHERF1
FAM3B HP NANOS1 SOX5 LRATD2 RIMS3 LEFTY1 F10 MMP10 CYP21A2 TC2N SLCO2B1 FAM184A OAS1 VNN1 PLAAT2 PLCH1 CERS4 LAMA5 RAB11FIP1 EDNRB PKHD1 RASD1 FCN2 PTPRE
THRB CADM1 PDZK1IP1 NRCAM FCGR3A SLC37A1 OMD ADORA2A-AS1 SYT12 ERBB3 GCKR LDLRAD4 INHBB CD24P4 KIAA1958 SPINT2 SLC36A1 LAMA3 CYP4B1 ZFHX2 CYP4F12 ART4 CTSH FXYD1 COL4A5
SPP2 BIK MARCO RARRES2 IL1R2 DENND2A C2 PLIN4 VIL1 PLCXD3 SERPIND1 DUSP13B MFAP4 SAA3P OGN HABP2 B3GNT3 CYP8B1 GLP2R WWC1 CLDN5 RIPOR3 TSPAN8 SNX10 AGXT
ZNF99 SYT17 LRP1B PLA2G12B HSD17B2 ANXA9 TTC39A MLXIPL TMEM176B H2AC1 FAM107B CHRDL2 DEFB1 NR1H4 HHEX ACKR2 SAA1 SLC35F3 F11R LPAL2 NPTX2 KIF5C PLEKHA6 KCNE3 PDGFRL
NEU4 TMEM37 FBXO2 CFI ZBED10P FOLH1 BTBD16 LRRN1 CCDC68 INPP5D SELENOP LAD1 APCS SPRY1 PLEKHG1 TNFSF10 MUSTN1 NAP1L1 KDF1 TMEM45B SULT1A1 STON2 ADAMTS9 SULT1B1 PDHA2
ORM1 CYP2J2 AVPR1A ACMSD H2AC8 ITGB6 NSUN7 NDRG2 BMP2 GJB2 SOX6 FABP1 AIFM3 C8A PRKAA2 SIGLEC10 DDO C2orf15 SERPINA4 AOC3 ZIM2 IRF8 MGAT3 TMEM132A PAH
P2RY2 CD34 DMRTC1 CXCL8 TMC5 DNAH5 TMEM140 DES TMEM150C PROX1 KLRC3 KRT8 PWWP3B TLE2 ITIH2 SAMD5 ETNK2 RND1 G6PC1 ASGR2 ACSM2A ACVRL1 AFAP1L2 TSPAN15 AIF1
ADAMTSL3 DUSP6 ARL14 UGT2B28 ALDH1A1 HSPA12B LRRC31 CLDN1 SLC40A1 PGCKA1 ANXA13 KRTDAP H19 ETNPPL LIPH PDPN HGD COBL HSD11B2 IFNLR1 UGT2B7 ABCC6 DCDC2 RAPGEF5 ANO4
CYP7B1 NGEF SERPINA5 HS6ST2 UGT2B11 TDO2 CYP2C8 ABCC2 LBP CDH1 SEMA3G NTN1 RUNDC3B ICA1 CYP2A6 GIMAP2 MAF KRT222 C4B DACT2 SYT13 SPINT1 SUSD3 TLR5 APOE
SERINC2 MARVELD2 PRR15L HPX RHPN2 RNF43 CXCL14 EGR2 MYO5B RGS9 TCF7L2 FGF14 NFE2L3 POU2AF3 UGT2B10 SLC17A1 F5 ISX SGK2 LRP2 CCL18 NLGN4X GNGT2 OCLN VNN3P
KCNIP4 KNDC1 CYP3A4 ENPEP ASPA GGTLC1 F11 TKTL2 SMPX PRXL2A MYO18B OGDHL RETREG1 HSD3B1 FLRT3 SHANK2 CXCR4 C1orf162 LIPC MAP1LC3C TF GSTA3 ACP5 ACSM5 ACTG2
CD1D ADCY1 KLF15 SLC19A3 HPN FYB2 FOXP2 FUT1 GDF10 PIK3AP1 ACE2 MGAT4A FTCD GCG IP6K3 SERPINA1 C1orf116 FGFR3 MAOB SERPINA10 SULT1A2 ADGRD1 ZNF704 ALB TIE1
GATM FGL1 IRAG2 HES2 LSP1 SERPINA3 MIA2 HSD11B1 DACH1 SLCO1B3 CLTRN C4BPA LCP2 SLC7A9 RASSF4 ABCG5 HNF1A GPRC5C GDA LCN2 UNC5CL PROM1 DYDC2 GCA IGF1
ST8SIA1 CFB SCG2 CELSR1 ARG1 AADAC LRRC8B LAMC2 UGT2B4 COL18A1 SFRP2 ITGA9 C3 SYNGR2 SLC2A2 HAO1 STARD10 MYRF PTPN20 AMDHD1 EPHB6 ABLIM1 FMNL1 KLRC1 PLXNC1
UBASH3A ACOT12 CYP26A1 CFH P2RX7 FAM174B ZNF385B ITGA7 ADGRV1 CCL8 KLRC2 PRG4 MBNL3 SERPINA7 DOK7 RRAD RNF144A RAB37 FGB SLC26A2 SEMA4G OPN3 TESMIN FETUB PDZK1
VSIG4 PIGR HRG KYNU

Gene list: 18318837-TableS1
Study: PMID:18318837
Link: http://genesigdb.org/genesigdb/signaturedetail.jsp?signatureId=18318837-TableS1
